# MIXL1 (Mix paired-like homeobox) (part 2 of 2)

Organism: Homo sapiens
Source: TFLink, small- and large-scale evidence

Targets, continued:
NCK1, NCMAP, NCOA2, NCOA3, NCOA4, NCOA5, NCOA7, NCOR1, NCOR2, NCSTN, NDC80, NDOR1, NDST1, NDST2, NDUFA10, NDUFA11, NDUFA12, NDUFA13, NDUFA6, NDUFA9, NDUFAB1, NDUFAF1, NDUFAF3, NDUFAF4, NDUFAF5,
NDUFB10, NDUFB3, NDUFB6, NDUFC1, NDUFC2, NDUFC2-KCTD14, NDUFS1, NDUFS2, NDUFS3, NDUFS4, NDUFS6, NDUFS7, NDUFS8, NDUFV2, NDUFV3, NECAP1, NECAP2, NECTIN2, NECTIN3, NEDD1, NEDD4, NEDD4L, NEDD9, NEGR1, NEK1,
NEK10, NEK2, NEK3, NEK4, NEK5, NEK7, NEK8, NELFA, NELFCD, NEMF, NET1, NEU1, NEU3, NEURL2, NEURL3, NEUROD4, NFAT5, NFATC2IP, NFATC3, NFE2L2, NFIA, NFIB, NFIC, NFIX, NFKB1,
NFKB2, NFKBIA, NFKBIB, NFKBID, NFKBIL1, NFKBIZ, NFS1, NGEF, NGLY1, NHERF1, NHLRC1, NHLRC2, NHLRC3, NHSL1, NIBAN3, NICN1, NIF3L1, NIN, NINJ1, NINJ2, NIPAL1, NIPBL, NIPSNAP2, NKAIN1, NKAIN4,
NKAP, NKAPD1, NKD1, NKIRAS2, NLE1, NLGN2, NLN, NLRC4, NLRC5, NLRX1, NME1, NME2, NME6, NMNAT1, NMRAL1, NMT1, NNT, NOA1, NOAZFP, NOC3L, NOC4L, NODAL, NOL10, NOL12, NOL3,
NOL4L, NOL6, NOL7, NOL8, NOL9, NOM1, NOMO1, NOMO3, NONO, NOP10, NOP14, NOP16, NOP53, NOP58, NOP9, NOSIP, NOTCH1, NOTUM, NOXA1, NPC1L1, NPC2, NPDC1, NPHP3, NPHS1, NPLOC4,
NPM1, NPPB, NPR1, NPR3, NPTN, NPTX1, NPW, NQO2, NR0B2, NR1D1, NR1D2, NR1H2, NR1H3, NR1I3, NR2C2, NR2F2, NR2F6, NR3C1, NR5A2, NR6A1, NRAS, NRBP2, NRDC, NREP, NRF1,
NRIP1, NRIP3, NRP1, NRSN2, NSA2, NSD3, NSFL1C, NSL1, NSMCE1, NSMCE2, NSMCE4A, NSMF, NSUN3, NSUN4, NSUN5, NSUN6, NT5C, NT5C3A, NT5DC3, NTAN1, NUAK2, NUB1, NUCLEOLIN, NUDC, NUDCD1,
NUDT13, NUDT22, NUDT3, NUDT7, NUDT9, NUF2, NUFIP1, NUFIP2, NUMA1, NUP107, NUP155, NUP214, NUP35, NUP37, NUP43, NUP54, NUP58, NUP62, NUP88, NUP93, NUS1, NUTM1, NVL, NXN, NYAP2,
NYNRIN, OAT, OAZ1, OAZ2, OAZ3, OBSCN, OBSCN-AS1, OCC1, OCIAD1, ODAD3, ODAD4, ODC1, OGA, OGDH, OGDHL, OGFOD3, OGT, OLFM1, OLFM2, OLFML3, OMA1, ONECUT1, OPA1, OPLAH, OPRM1,
OR2F1, OR51B4, ORC1, ORMDL3, OSBP2, OSBPL10, OSBPL3, OSBPL6, OSBPL8, OSER1, OSGEP, OSGEPL1, OSGIN1, OSM, OSTC, OTOP2, OTOP3, OTUB1, OTUB2, OTUD3, OTUD6B, OTUD7B, OTX1, OVCA2, OVGP1,
OXA1L, OXR1, OXSM, OXTR, P2RX4, P2RX6, P2RY6, P3H4, P4HA1, PA2G4, PAAT, PABIR1, PACSIN2, PADI1, PADI2, PAF1, PAFAH1B1, PAFAH1B2, PAFAH1B3, PAFAH2, PAK1IP1, PAK2, PAK4, PALB2, PALM,
PALM2AKAP2, PALM3, PALS1, PAM16, PAN2, PANK1, PANK3, PAPOLA, PAQR4, PAQR7, PAQR9, PARD6B, PARL, PARN, PARP1, PARP16, PARP2, PARPBP, PARS2, PATJ, PATZ1, PAXBP1, PAXIP1, PBK, PBRM1,
PBX1, PBX3, PC, PCBD1, PCBD2, PCBP2, PCCB, PCDH15, PCDH9, PCDHB13, PCDHB14, PCDHB6, PCDHB7, PCDHB9, PCDHGA1, PCDHGA12, PCED1A, PCF11, PCGF2, PCGF3, PCGF5, PCGF6, PCID2, PCK1, PCLAF,
PCMT1, PCNA, PCNX1, PCNX3, PCNX4, PCSK1, PCSK9, PCYOX1, PCYT1B, PDCD10, PDCD11, PDCD2, PDCD2L, PDCD6, PDCD7, PDCL, PDE12, PDE1B, PDE2A, PDE4A, PDE4C, PDE4D, PDE4DIP, PDE6D, PDE8A,
PDE9A, PDF, PDGFB, PDGFRA, PDGFRB, PDHB, PDHX, PDIA3, PDIA5, PDIA6, PDK2, PDK4, PDLIM1, PDLIM2, PDPR, PDRG1, PDS5A, PDS5B, PDSS2, PDXK, PDXP, PDZD8, PDZD9, PDZK1, PEBP1,
PECR, PEDS1, PEDS1-UBE2V1, PEG3, PELO, PELP1, PER2, PER3, PEX1, PEX10, PEX12, PEX14, PEX19, PEX3, PEX5, PEX5L, PFDN4, PFDN5, PFKFB3, PFKFB4, PFKL, PFKM, PFN1, PFN2, PGAM1,
PGAM5, PGAP3, PGAP4, PGBD4, PGBD5, PGCKA1, PGGT1B, PGM2L1, PGP, PGRMC1, PGRMC2, PGS1, PHACTR2, PHACTR4, PHB1, PHB2, PHF1, PHF10, PHF11, PHF12, PHF13, PHF14, PHF19, PHF20, PHF20L1,
PHF3, PHF5A, PHF6, PHF8, PHIP, PHKB, PHLDA1, PHLDB2, PHLPP1, PHOSPHO2, PHRF1, PI4K2A, PIAS1, PIDD1, PIERCE1, PIEZO2, PIGB, PIGBOS1, PIGG, PIGK, PIGL, PIGN, PIGO, PIGT, PIGU,
PIGW, PIGZ, PIH1D1, PIH1D2, PIK3AP1, PIK3C2A, PIK3CA, PIK3CB, PIK3IP1, PIK3R1, PIK3R3, PIK3R4, PIKFYVE, PIM1, PIM3, PINK1, PIP4K2B, PIP4P1, PIP4P2, PIP5K1A, PIP5K1B, PIP5KL1, PIPOX, PISD, PITPNA,
PITPNM3, PITRM1, PITX3, PIWIL2, PJA2, PKD1, PKD1L2, PKD2, PKIB, PKLR, PKM, PKN2, PKN3, PKNOX1, PKP3, PKP4, PLA2G12B, PLA2G4B, PLA2G4D, PLA2G6, PLAGL2, PLAU, PLBD2, PLCB1, PLCB3,
PLCG1, PLCG2, PLCH1, PLCXD1, PLCXD2, PLD1, PLEC, PLEKHA1, PLEKHA2, PLEKHA8, PLEKHG4, PLEKHH1, PLEKHH2, PLEKHH3, PLEKHJ1, PLEKHM3, PLEKHN1, PLG, PLGRKT, PLIN4, PLK1, PLK2, PLK3, PLOD2, PLPBP,
PLPP1, PLPP6, PLPPR1, PLS1, PLSCR1, PLSCR3, PLSCR4, PLSCR5, PLXDC1, PLXNA2, PLXNB1, PLXNB2, PLXNB3, PLXND1, PM20D2, PMEL, PML, PMM2, PMPCA, PMPCB, PMS2, PNN, PNPLA2, PNPLA6, PNPLA7,
PNPLA8, PNPT1, PNRC1, PNRC2, POC1A, POC1B, POC5, PODXL2, POFUT1, POFUT3, POFUT4, POGK, POGZ, POLA2, POLB, POLD1, POLD4, POLDIP2, POLDIP3, POLE, POLE2, POLE3, POLG, POLL, POLN,
POLQ, POLR1A, POLR1D, POLR1F, POLR1G, POLR1H, POLR2B, POLR2C, POLR2E, POLR2H, POLR2I, POLR2J, POLR2M, POLR3B, POLR3E, POLR3K, POM121, POM121C, POM121L2, POMGNT2, POMT1, POMT2, PON2, POP1, POP4,
POP7, POR, PORCN, POTEF, POU2AF1, POU2F1, POU2F2, POU4F1, POU6F2, PPA1, PPA2, PPARD, PPARGC1A, PPAT, PPCDC, PPFIA3, PPFIBP1, PPFIBP2, PPIB, PPID, PPIF, PPIL2, PPIL3, PPIL4, PPIP5K2,
PPL, PPM1A, PPM1B, PPM1E, PPM1H, PPM1N, PPP1CB, PPP1CC, PPP1R10, PPP1R11, PPP1R12B, PPP1R12C, PPP1R13L, PPP1R15A, PPP1R1C, PPP1R21, PPP1R26, PPP1R37, PPP1R3C, PPP1R3D, PPP1R3E, PPP1R8, PPP1R9B, PPP2CB, PPP2R1A,
PPP2R2A, PPP2R2D, PPP2R3B, PPP2R3C, PPP2R5B, PPP2R5C, PPP3CA, PPP3CB, PPP3CC, PPP3R1, PPP4R2, PPP4R3A, PPP4R3B, PPP5C, PPP6R1, PPP6R3, PPRC1, PPT2, PRADC1, PRAG1, PRAM1, PRC1, PRCC, PRCD, PRCP,
PRDM10, PRDM11, PRDM2, PRDX1, PRDX4, PRELID2, PREPL, PREX1, PRH1, PRICKLE1, PRICKLE4, PRIMPOL, PRKAA1, PRKAB1, PRKAB2, PRKACA, PRKCE, PRKCH, PRKCI, PRKCSH, PRKDC, PRLHR, PRLR, PRMT1, PRMT2IP,
PRMT5, PRMT6, PRMT7, PRNP, PROCA1, PRODH2, PROKR1, PRORP, PROSER1, PROX1, PROZ, PRP4K, PRPF18, PRPF19, PRPF3, PRPF38A, PRPF4, PRPF40A, PRPF40B, PRPF6, PRPSAP1, PRPSAP2, PRR13, PRR15, PRR4,
PRR5, PRRC2C, PRRG2, PRRT1, PRRT1B, PRSS27, PRSS48, PRUNE1, PRUNE2, PRXL2A, PSAP, PSAT1, PSD4, PSKH1, PSKH2, PSMA2, PSMA3, PSMA6, PSMA7, PSMB1, PSMB3, PSMB4, PSMB7, PSMC2, PSMC4,
PSMC5, PSMD1, PSMD11, PSMD12, PSMD13, PSMD3, PSMD4, PSMD5, PSMD7, PSMD8, PSMD9, PSME2, PSME3, PSME4, PSMF1, PSMG1, PSMG3, PSMG4, PSORS1C1, PSPC1, PSPH, PSTK, PSTPIP1, PTAR1, PTBP1,
PTBP3, PTCD1, PTCD3, PTDSS1, PTDSS2, PTEN, PTGES2, PTK2, PTK2B, PTK7, PTMA, PTMS, PTP4A1, PTP4A2, PTPN12, PTPN23, PTPN3, PTPN6, PTPRG, PTPRH, PTPRK, PTPRM, PTPRN, PTPRS, PTRH2,
PTRHD1, PUM1, PUM2, PUM3, PURA, PUS1, PUS10, PUS7L, PWP1, PWWP3A, PXK, PXMP2, PXN, PYCR2, PYCR3, PYGL, PYM1, PYROXD1, PYURF, QARS1, QKI, QRICH1, QSOX1, QTMAN, QTRT2,
R3HCC1, R3HCC1L, R3HDM2, RAB11A, RAB11B, RAB11FIP1, RAB11FIP3, RAB11FIP5, RAB13, RAB18, RAB20, RAB27A, RAB2B, RAB30, RAB31, RAB37, RAB3C, RAB3D, RAB3GAP2, RAB3IL1, RAB40B, RAB42, RAB43, RAB5B, RAB5C,
RAB5IF, RAB6A, RAB7A, RAB8A, RABEP2, RABGAP1L, RABGGTA, RABGGTB, RABIF, RABL2B, RABL6, RAD1, RAD17, RAD23A, RAD23B, RAD50, RAD51C, RAD51D, RAD52, RAD54L, RAD9A, RAD9B, RADIL, RAF1, RAG1,
RALBP1, RALGAPA2, RALGPS1, RAMP1, RAN, RANBP1, RANBP3, RANGAP1, RANGRF, RAP1GAP, RAP2A, RAP2B, RAP2C, RAPGEF1, RARA, RARG, RARS1, RASAL2, RASGRF1, RASGRP2, RASSF4, RASSF5, RASSF7, RAVER2, RBBP5,
RBBP6, RBBP9, RBFOX2, RBIS, RBM12, RBM15, RBM15B, RBM17, RBM18, RBM23, RBM25, RBM28, RBM33, RBM34, RBM39, RBM4, RBM45, RBM47, RBM48, RBMS1, RBMX, RBPJ, RBPJL, RBSN, RBX1,
RC3H1, RC3H2, RCAN1, RCBTB1, RCBTB2, RCC1, RCC1L, RCHY1, RCL1, RCN1, RCOR1, REEP3, REEP5, REG4, RELA, REP15, REPIN1, REPS1, RER1, RERE, RERG, RERGL, RESP18, RETREG2, RETSAT,
REV1, REV3L, REXO1, REXO4, RFC1, RFC2, RFC3, RFESD, RFFL, RFLNA, RFNG, RFPL2, RFT1, RGMB, RGN, RGPD8, RGS10, RGS14, RGS18, RGS20, RGS3, RGS4, RGS5, RGS6, RGS9,
RHBG, RHEX, RHNO1, RHOB, RHOBTB3, RHOF, RHOG, RHOJ, RHOT2, RIC8B, RIDA, RIF1, RIMKLA, RIN1, RING1, RINT1, RIOX1, RIPK4, RIT1, RITA1, RLF, RLIG1, RLIM, RMDN2, RMI1,
RMI2, RMND1, RMND5A, RMND5B, RNASE11, RNASE4, RNASEH1, RNASEH2B, RNASET2, RND2, RND3, RNF103, RNF111, RNF113A, RNF122, RNF123, RNF128, RNF13, RNF130, RNF139, RNF141, RNF146, RNF149, RNF166, RNF167,
RNF170, RNF185, RNF187, RNF19A, RNF19B, RNF20, RNF213, RNF215, RNF216, RNF220, RNF24, RNF31, RNF34, RNF41, RNF43, RNF6, RNF7, RNF8, RNFT2, RNH1, RNMT, RNPC3, RNPEP, RNPS1, RO60,
ROBO1, ROBO4, ROCK2, ROGDI, ROM1, ROMO1, RP2, RP9, RPA1, RPAIN, RPE, RPF1, RPGR, RPGRIP1L, RPH3A, RPH3AL, RPL10, RPL10A, RPL11, RPL12, RPL13, RPL13A, RPL14, RPL17, RPL17-C18orf32,
RPL18, RPL22, RPL22L1, RPL23, RPL23A, RPL24, RPL26, RPL26L1, RPL27, RPL27A, RPL29, RPL3, RPL30, RPL31, RPL32, RPL34, RPL35, RPL36, RPL36AL, RPL37, RPL37A, RPL38, RPL4, RPL41, RPL5,
RPL6, RPL7A, RPL8, RPL9, RPLP2, RPN1, RPN2, RPP14, RPP21, RPP30, RPRD1B, RPS10, RPS10-NUDT3, RPS13, RPS14, RPS15, RPS15A, RPS16, RPS17, RPS20, RPS21, RPS24, RPS25, RPS26, RPS27,
RPS29, RPS4Y1, RPS6, RPS6KA3, RPS6KA5, RPS6KB1, RPS6KB2, RPS7, RPS8, RPTOR, RPUSD2, RRAGA, RRAGD, RRAS, RRBP1, RREB1, RRM2, RRP1, RRP12, RRP15, RRP1B, RRP8, RRS1, RSAD1, RSBN1L,
RSF1, RSPH10B, RSPH10B2, RSPH14, RSPH3, RSPO2, RSRP1, RSU1, RTBDN, RTF2, RTKN, RTKN2, RTL10, RTL9, RTN4, RTN4RL1, RTTN, RUFY1, RUFY3, RUNDC3A, RUNDC3B, RUNX1, RUSC1, RUSF1, RUVBL1,
RWDD3, RXFP4, RXRB, RYK, RYR3, S100A2, S100A7A, S100P, S100PBP, S1PR4, SAA4, SAAL1, SACM1L, SAFB2, SALL1, SAMD14, SAMD3, SAMD4A, SAMD4B, SAMM50, SANBR, SAP30, SAP30L, SAPCD1, SAR1A,
SAR1B, SARAF, SARDH, SARM1, SARS2, SART1, SASS6, SATB2, SAXO1, SAYSD1, SBDS, SBNO2, SCAF1, SCAF11, SCAI, SCAMP1, SCAMP3, SCAMP5, SCAND1, SCAND3, SCAP, SCAPER, SCARB1, SCG2, SCG3,
SCG5, SCGN, SCLY, SCN2A, SCN3A, SCN4B, SCNM1, SCNN1G, SCP2, SCP2D1, SCRT1, SCUBE1, SDAD1, SDCBP, SDCBP2, SDCCAG8, SDF2, SDHA, SDHAF1, SDHAF2, SDHAF3, SDHC, SDHD, SDK1, SDK2,
SEC13, SEC14L1, SEC16A, SEC22B, SEC23A, SEC24A, SEC24C, SEC31A, SEC31B, SEC61A1, SEC62, SEC63, SECISBP2L, SECTM1, SEH1L, SEL1L, SELENOK, SELENOM, SELENOP, SELENOS, SELENOT, SELL, SEMA3B, SEMA3G, SEMA4B,
SEMA4C, SEMA4G, SEMA6A, SEMA6C, SENP1, SENP3, SENP5, SENP6, SENP7, SEPHS1, SEPTIN10, SEPTIN11, SEPTIN2, SEPTIN7, SEPTIN8, SEPTIN9, SERAC1, SERBP1, SERF2, SERGEF, SERINC5, SERP1, SERPINA1, SERPINA10, SERPINA11,
SERPINA4, SERPINA5, SERPINA6, SERPINA7, SERPINB8, SERPINC1, SERPINE1, SERPINF1, SERPINF2, SERPINI1, SERTAD2, SERTAD3, SESN1, SESN2, SETBP1, SETD1B, SETD5, SETD9, SETDB1, SETX, SEZ6, SEZ6L, SEZ6L2, SF1, SF3A2,
SF3A3, SF3B1, SF3B4, SF3B5, SF3B6, SFI1, SFN, SFPQ, SFSWAP, SFT2D1, SFT2D2, SFTPD, SFXN3, SFXN4, SFXN5, SGK1, SGK2, SGK3, SGO2, SGTA, SH2B1, SH2D4A, SH2D5, SH3BGRL3, SH3BP1,
SH3BP2, SH3BP5L, SH3D19, SH3GL1, SH3KBP1, SH3PXD2A, SH3PXD2B, SH3TC1, SH3YL1, SHANK2, SHC1, SHC2, SHCBP1, SHF, SHFL, SHH, SHISA8, SHLD2, SHMT2, SHOC1, SHQ1, SIAE, SIAH1, SIAH2, SIDT2,
SIGIRR, SIK2, SIKE1, SIL1, SIN3A, SIPA1L3, SIRAL2, SIRT1, SIRT2, SIRT3, SIRT4, SIRT6, SIX1, SIX4, SKA1, SKA3, SKIC3, SKIC8, SKIL, SKOR1, SKP2, SLAIN2, SLBP, SLC10A3, SLC10A7,
SLC11A2, SLC12A1, SLC12A4, SLC12A9, SLC13A3, SLC13A5, SLC14A2, SLC15A4, SLC16A13, SLC16A3, SLC16A5, SLC17A1, SLC17A5, SLC17A6, SLC18B1, SLC19A3, SLC1A3, SLC1A5, SLC20A2, SLC22A10, SLC22A11, SLC22A23, SLC22A25, SLC22A31, SLC22A5,
SLC22A9, SLC23A1, SLC24A1, SLC25A10, SLC25A11, SLC25A12, SLC25A13, SLC25A16, SLC25A22, SLC25A23, SLC25A25, SLC25A27, SLC25A3, SLC25A36, SLC25A40, SLC25A42, SLC25A44, SLC25A45, SLC25A46, SLC25A51, SLC25A6, SLC26A1, SLC27A2, SLC27A5, SLC28A1,
SLC2A1, SLC2A2, SLC2A3, SLC2A4, SLC2A4RG, SLC2A9, SLC30A1, SLC30A5, SLC30A6, SLC31A1, SLC31A2, SLC33A1, SLC34A1, SLC35A5, SLC35B1, SLC35C1, SLC35D1, SLC35D4, SLC35E1, SLC36A1, SLC38A1, SLC38A11, SLC38A12, SLC38A2, SLC38A6,
SLC38A9, SLC39A11, SLC39A13, SLC39A14, SLC39A3, SLC39A6, SLC39A8, SLC39A9, SLC3A2, SLC40A1, SLC41A3, SLC43A1, SLC44A1, SLC44A4, SLC45A4, SLC47A2, SLC48A1, SLC4A2, SLC4A7, SLC4A8, SLC50A1, SLC51A, SLC51B, SLC5A6, SLC5A9,
SLC61A1, SLC68A1, SLC6A11, SLC6A12, SLC6A15, SLC6A6, SLC6A9, SLC71A2, SLC71A3P, SLC7A11, SLC7A2, SLC7A5, SLC7A6, SLC7A6OS, SLC7A7, SLC7A9, SLC8A2, SLC8B1, SLC9A1, SLC9A3, SLC9B1, SLC9D1, SLCO2B1, SLCO4A1, SLCO4C1,
SLF2, SLIRP, SLIT3, SLK, SLMAP, SLU7, SLX4IP, SLX9, SMAD3, SMAD4, SMAD5, SMAD7, SMAGP, SMARCA4, SMARCAD1, SMARCAL1, SMARCC2, SMARCD1, SMARCD2, SMC3, SMC4, SMCO4, SMDT1, SMG1, SMG5,
SMG6, SMG7, SMG8, SMIM13, SMIM19, SMIM24, SMIM26, SMIM29, SMIM8, SMLR1, SMN1, SMOX, SMPD3, SMPD4, SMTN, SMUG1, SMURF2, SMYD4, SNAP23, SNAP47, SNAPC3, SNAPIN, SND1, SNF8, SNN,
SNORC, SNRK, SNRNP25, SNRNP27, SNRNP35, SNRPA, SNRPA1, SNRPB, SNRPB2, SNRPC, SNRPD1, SNRPD3, SNRPE, SNRPF, SNTB2, SNTG1, SNU13, SNUPN, SNW1, SNX1, SNX10, SNX14, SNX15, SNX16, SNX17,
SNX18, SNX19, SNX2, SNX27, SNX7, SOAT2, SOCS3, SOCS4, SOCS5, SOCS6, SOCS7, SOD1, SOD2, SORBS2, SORBS3, SORL1, SORT1, SOS2, SOWAHC, SOX12, SOX13, SOX5, SOX6, SP140L, SP5,
SP7, SPA17, SPACA5, SPAG4, SPAG6, SPAG8, SPAG9, SPART, SPAST, SPATA1, SPATA20, SPATA4, SPATA6L, SPATA7, SPATS2L, SPC25, SPCS1, SPCS3, SPDL1, SPEF1, SPG11, SPG21, SPG7, SPHK1, SPHK2,
SPICE1, SPIDR, SPIN1, SPIRE2, SPMIP6, SPOCK2, SPON2, SPOP, SPOUT1, SPPL2A, SPPL2B, SPPL3, SPR, SPRED1, SPRED2, SPRING, SPRY1, SPRY2, SPRYD4, SPRYD7, SPTB, SPTBN1, SPTLC1, SPTLC2, SPTSSB,
SPTY2D1, SQSTM1, SRA1, SRARP, SRC, SRCAP, SRCIN1, SREBF1, SREK1, SRFBP1, SRGAP1, SRGAP3, SRI, SRP19, SRP68, SRP72, SRP9, SRPRB, SRRM3, SRRT, SRSF10, SRSF11, SRSF2, SRSF5, SRSF6,
SRSF8, SRXN1, SS18, SS18L1, SSB, SSBP1, SSNA1, SSR1, SSR2, SSR3, SSRP1, SSTR5, SSU72, ST20, ST3GAL1, ST3GAL2, ST3GAL5, ST6GAL1, ST6GALNAC6, ST7, ST7L, STAG2, STAMBP, STARD13, STARD4,
STARD5, STARD6, STARD9, STAT1, STAT2, STAT3, STAT5B, STAU1, STAU2, STC2, STEAP1, STEAP2, STEEP1, STIM1, STIMATE, STIMATE-MUSTN1, STK11IP, STK16, STK17A, STK17B, STK25, STK3, STK32C, STK33, STK35,
STK4, STK40, STKLD1, STMN3, STN1, STOM, STOML1, STOML2, STPG1, STRADA, STRADB, STRIP1, STRN, STT3B, STUB1, STUM, STX10, STX16, STX16-NPEPL1, STX18, STX8, STXBP4, STXBP5L, SUB1, SUCLG1,
SUDS3, SUFU, SUGCT, SUGT1, SULF2, SULT1A1, SULT1A2, SULT2A1, SULT2B1, SULT6B1, SUMF1, SUMO1, SUN2, SUN3, SUOX, SUPT16H, SUPT3H, SUPT4H1, SUPT5H, SURF4, SUSD2, SVIL, SVOP, SWT1, SYAP1,
SYBU, SYCE3, SYCP2, SYK, SYMPK, SYN1, SYNDIG1L, SYNJ1, SYNJ2BP, SYNJ2BP-COX16, SYNM, SYNPR, SYPL1, SYS1, SYS1-DBNDD2, SYT12, SYT14, SYT4, SYT7, SZRD1, TAB1, TAB3, TACC3, TACO1, TADA1,
TAF1, TAF11, TAF12, TAF13, TAF15, TAF1B, TAF1C, TAF2, TAF3, TAF4, TAF5, TAF5L, TAF9, TAF9B, TAFA2, TAFA4, TAMM41, TANGO6, TANK, TAOK1, TARDBP, TARS1, TARS2, TAS1R1, TAS2R14,
TAS2R19, TASOR, TASOR2, TATDN2, TATDN3, TAX1BP1, TAX1BP3, TBC1D1, TBC1D10A, TBC1D12, TBC1D13, TBC1D14, TBC1D16, TBC1D17, TBC1D19, TBC1D20, TBC1D22A, TBC1D2B, TBC1D31, TBC1D5, TBC1D8, TBC1D9B, TBCB, TBCD, TBCEL,
TBL1X, TBL1XR1, TBP, TBPL1, TBX15, TBX2, TCAF1, TCAF2C, TCEA1, TCEA2, TCERG1, TCF12, TCF19, TCF25, TCF3, TCF7L2, TCFL5, TCHP, TCIM, TCIRG1, TCP1, TCP11L1, TCTN1, TCTN3, TDG,
TDP1, TDP2, TDRD10, TDRD3, TDRD7, TDRKH, TDRP, TEAD4, TECPR1, TECR, TEDC1, TEF, TEFM, TEKT4, TENT2, TERF2, TERF2IP, TES, TESC, TESK2, TESMIN, TET1, TEX10, TEX14, TEX2,
TEX22, TEX264, TEX30, TEX55, TF, TFE3, TFEB, TFPI, TFRC, TGDS, TGFBI, TGFBR2, TGFBR3, TGFBR3L, TGIF1, TGM2, TGM4, TGS1, THADA, THAP1, THAP12, THAP2, THAP4, THAP6, THBS4,
THOC2, THOC3, THOC5, THUMPD1, THUMPD3, TIAL1, TICAM2, TIFA, TIGD1, TIGD2, TIGD6, TIGIT, TIMM10B, TIMM17A, TIMM22, TIMM23, TIMM29, TIMM50, TIMM8B, TIMMDC1, TIMP3, TINAG, TINF2, TIPARP, TIPE2,
TIPIN, TJAP1, TJP3, TK1, TK2, TKFC, TLCD3B, TLDC2, TLE3, TLE4, TLL2, TLR1, TLR6, TM2D1, TM4SF4, TM4SF5, TM7SF2, TM7SF3, TM9SF2, TM9SF3, TM9SF4, TMA16, TMA7, TMBIM1, TMBIM6,
TMC1, TMC6, TMC7, TMC8, TMCC1, TMCC2, TMCC3, TMCO1, TMCO6, TMED2, TMED5, TMED7, TMED9, TMEM101, TMEM102, TMEM106B, TMEM106C, TMEM108, TMEM120A, TMEM123, TMEM126A, TMEM128, TMEM129, TMEM131, TMEM134,
TMEM138, TMEM139, TMEM140, TMEM141, TMEM14B, TMEM14C, TMEM150B, TMEM161B, TMEM167B, TMEM169, TMEM170A, TMEM175, TMEM179, TMEM179B, TMEM181, TMEM183A, TMEM186, TMEM200A, TMEM203, TMEM205, TMEM208, TMEM212, TMEM214, TMEM218, TMEM220,
TMEM222, TMEM230, TMEM232, TMEM237, TMEM242, TMEM245, TMEM248, TMEM250, TMEM254, TMEM255A, TMEM256, TMEM256-PLSCR3, TMEM259, TMEM268, TMEM33, TMEM35B, TMEM37, TMEM39A, TMEM39B, TMEM41A, TMEM41B, TMEM43, TMEM44, TMEM50B, TMEM63A,
TMEM63B, TMEM68, TMEM69, TMEM72, TMEM79, TMEM82, TMEM87A, TMEM8B, TMEM91, TMEM98, TMEM9B, TMPRSS3, TMPRSS6, TMSB10, TMT1B, TMTC2, TMTC3, TMTC4, TMX1, TMX3, TMX4, TNF, TNFAIP1, TNFAIP2, TNFAIP3,
TNFRSF10B, TNFRSF10D, TNFRSF14, TNFRSF1A, TNFRSF21, TNFRSF8, TNFSF13, TNFSF14, TNFSF4, TNIP2, TNKS, TNKS2, TNNT1, TNPO1, TNPO2, TNPO3, TNRC18, TNRC6A, TNRC6B, TNRC6C, TNS1, TNS2, TOB2, TOE1, TOGARAM1,
TOM1, TOMM20, TOMM22, TOMM40, TOMM40L, TOMM5, TOMM6, TOMM7, TOP3B, TOP6BL, TOR1A, TOR1AIP1, TOR1AIP2, TOR2A, TOX4, TP53, TP53BP2, TP53INP2, TPBG, TPCN1, TPD52L2, TPH2, TPI1, TPK1, TPM1,
TPM3, TPM4, TPRG1, TPRN, TPST1, TPT1, TPX2, TRA2A, TRA2B, TRABD2A, TRABD2B, TRADD, TRAF2, TRAF6, TRAFD1, TRAIP, TRAK2, TRAM1, TRAM2, TRAPPC1, TRAPPC10, TRAPPC12, TRAPPC14, TRAPPC2L, TRAPPC4,
TRAPPC5, TRAPPC6A, TRAPPC6B, TRAPPC8, TRAPPC9, TRAV13-1, TRAV20, TRAV40, TRAV41, TRAV5, TRAV8-3, TRAV8-6, TRAV9-2, TRDMT1, TREX1, TRGV9, TRIAP1, TRIB1, TRIB3, TRIM14, TRIM15, TRIM17, TRIM24, TRIM25, TRIM26,
TRIM35, TRIM4, TRIM41, TRIM44, TRIM46, TRIM47, TRIM50, TRIM52, TRIM56, TRIM65, TRIM67, TRIM74, TRIM8, TRIOBP, TRIP10, TRIP11, TRIP12, TRIP13, TRIP4, TRIQK, TRIT1, TRMO, TRMT1, TRMT10C, TRMT13,
TRMT1L, TRMT2A, TRMT6, TRMT61A, TRMT61B, TRMU, TRNAU1AP, TRNP1, TROAP, TRPC4AP, TRPC7, TRPT1, TRPV2, TRRAP, TRUB1, TRUB2, TSC22D1, TSEN15, TSEN54, TSFM, TSGA10, TSHR, TSHZ1, TSKU, TSLIG3B,
TSN, TSPAN1, TSPAN10, TSPAN31, TSPAN4, TSPYL2, TSSC4, TSSK3, TSSK6, TSTD3P, TTBK1, TTBK2, TTC1, TTC13, TTC14, TTC17, TTC19, TTC21B, TTC23, TTC27, TTC28, TTC3, TTC31, TTC33, TTC34,
TTC4, TTC5, TTC7A, TTC8, TTI2, TTK, TTLL1, TTLL11, TTLL12, TTLL13, TTLL4, TTLL6, TTPAL, TTR, TUBA1B, TUBA1C, TUBA4A, TUBB3, TUBD1, TUBGCP3, TUBGCP5, TUBGCP6, TUFM, TUFT1, TULP3,
TULP4, TUT1, TUT7, TVP23B, TVP23C, TXN, TXNDC11, TXNDC12, TXNDC15, TXNDC5, TXNIP, TXNL4A, TXNRD1, TXNRD2, TYMP, TYMS, TYRO3, TYSND1, TYW1, TYW3, U2AF2, U2SURP, UAP1, UBA1, UBA5,
UBA52, UBAC2, UBALD2, UBAP1, UBAP1L, UBAP2L, UBASH3B, UBB, UBC, UBE2A, UBE2B, UBE2D3, UBE2E3, UBE2F, UBE2F-SCLY, UBE2G1, UBE2G2, UBE2I, UBE2K, UBE2L3, UBE2M, UBE2Q1, UBE2V1, UBE2V2, UBE2W,
UBE2Z, UBE3D, UBE4A, UBFD1, UBL3, UBL5, UBL7, UBOX5, UBP1, UBR1, UBR2, UBR4, UBR5, UBTD1, UBTF, UBXN1, UBXN2A, UBXN6, UBXN8, UCHL3, UCHL5, UCKL1, UEVLD, UFC1, UFSP1,
UGDH, UGGT1, UGGT2, UGT2A3, UGT2B10, UGT2B11, UGT2B4, UGT2B7, ULK1, ULK3, UMPS, UNC13B, UNC13D, UNC50, UNC80, UNC93A, UPF3A, UPP2, UQCC1, UQCC2, UQCC4, UQCC6, UQCRQ, URB2, URGCP,
URM1, UROS, USB1, USE1, USF1, USH1G, USP1, USP10, USP11, USP12, USP14, USP15, USP22, USP24, USP3, USP30, USP31, USP32, USP34, USP35, USP36, USP39, USP4, USP40, USP43,
USP44, USP45, USP49, USP54, USP6NL, USP8, USP9X, USPL1, UTP11, UTP15, UTP18, UTP23, UTP3, UTRN, UTS2B, UVSSA, UXS1, VAMP1, VANGL1, VAPA, VARS1, VARS2, VASN, VASP, VAV3,
VCF1, VCP, VDAC1, VEGFA, VEZT, VGF, VGLL4, VILL, VIP, VKORC1, VMA12, VMAC, VMP1, VNN3P, VPS13C, VPS25, VPS26A, VPS28, VPS29, VPS33B, VPS35L, VPS36, VPS37C, VPS37D, VPS41,
VPS4A, VPS50, VPS51, VPS53, VPS72, VPS9D1, VRK3, VRTN, VSIG1, VSIG10, VSNL1, VTA1, VTI1A, VTN, VWA5A, VWA5B2, VWA7, VWA8, VWC2L, WARS1, WARS2, WAS, WASF1, WASF2, WASHC2A,
WASHC2C, WASHC3, WASHC5, WBP4, WDFY1, WDFY2, WDHD1, WDR11, WDR12, WDR13, WDR20, WDR24, WDR25, WDR26, WDR27, WDR31, WDR36, WDR4, WDR43, WDR45B, WDR47, WDR48, WDR53, WDR59, WDR5B,
WDR6, WDR70, WDR74, WDR77, WDR81, WDR86, WDR90, WDR91, WFDC3, WIPF2, WIPI1, WIPI2, WIZ, WNK4, WNT2B, WRAP53, WRNIP1, WSB1, WSB2, WTAP, WWC1, WWC2, WWOX, XBP1, XKR9,
XPC, XPNPEP1, XPO6, XPOT, XPR1, XRCC3, XRN1, XTBD1, XXYLT1, XYLB, XYLT1, YARS1, YARS2, YBEY, YBX1, YES1, YIF1A, YIPF2, YIPF7, YJU2, YJU2B, YKT6, YLPM1, YME1L1, YPEL1,
YPEL2, YPEL5, YTHDF1, YTHDF2, YWHAE, YWHAG, YWHAH, ZBBX, ZBED11, ZBED6, ZBED8L, ZBTB11, ZBTB14, ZBTB20, ZBTB24, ZBTB26, ZBTB33, ZBTB34, ZBTB35, ZBTB38, ZBTB40, ZBTB41, ZBTB45, ZBTB48, ZBTB49,
ZBTB9, ZC3H10, ZC3H11A, ZC3H12A, ZC3H13, ZC3H14, ZC3H15, ZC3H18, ZC3H3, ZC3H6, ZC3H7A, ZC3H7B, ZC3HAV1, ZC3HAV1L, ZC3HC1, ZCCHC10, ZCCHC2, ZCCHC4, ZCCHC9, ZCWPW1, ZDHHC1, ZDHHC18, ZDHHC6, ZER1, ZFAND2A,
ZFAND2B, ZFC3H1, ZFHX3, ZFP30, ZFP36, ZFP62, ZFP69, ZFP91, ZFP91-CNTF, ZFPL1, ZFPM1, ZFR, ZFYVE16, ZFYVE19, ZFYVE21, ZFYVE26, ZFYVE27, ZFYVE9, ZGPAT, ZHX1, ZHX1-C8orf76, ZHX2, ZIM2, ZKSCAN1, ZKSCAN2,
ZKSCAN3, ZKSCAN4, ZKSCAN8, ZMAT1, ZMAT2, ZMAT3, ZMIZ1, ZMIZ2, ZMYM6, ZMYND10, ZMYND8, ZNF106, ZNF121, ZNF140, ZNF148, ZNF165, ZNF174, ZNF175, ZNF18, ZNF180, ZNF182, ZNF184, ZNF197, ZNF20, ZNF205,
ZNF213, ZNF217, ZNF221, ZNF224, ZNF225, ZNF227, ZNF23, ZNF230, ZNF234, ZNF24, ZNF248, ZNF25, ZNF254, ZNF256, ZNF26, ZNF263, ZNF266, ZNF267, ZNF268, ZNF276, ZNF280A, ZNF280D, ZNF282, ZNF285, ZNF286A,
ZNF286B, ZNF292, ZNF3, ZNF304, ZNF317, ZNF319, ZNF331, ZNF335, ZNF34, ZNF343, ZNF350, ZNF354A, ZNF354B, ZNF367, ZNF37A, ZNF383, ZNF384, ZNF385A, ZNF385C, ZNF391, ZNF394, ZNF398, ZNF407, ZNF410, ZNF417,
ZNF420, ZNF425, ZNF426, ZNF432, ZNF436, ZNF438, ZNF443, ZNF444, ZNF449, ZNF451, ZNF460, ZNF461, ZNF470, ZNF473, ZNF48, ZNF484, ZNF487, ZNF490, ZNF491, ZNF493, ZNF496, ZNF497, ZNF500, ZNF501, ZNF503,
ZNF511, ZNF518A, ZNF519, ZNF527, ZNF528, ZNF529, ZNF530, ZNF532, ZNF548, ZNF551, ZNF552, ZNF554, ZNF563, ZNF564, ZNF566, ZNF569, ZNF57, ZNF570, ZNF572, ZNF575, ZNF579, ZNF580, ZNF581, ZNF585A, ZNF585B,
ZNF587B, ZNF589, ZNF592, ZNF593, ZNF596, ZNF598, ZNF599, ZNF608, ZNF609, ZNF613, ZNF614, ZNF619, ZNF622, ZNF624, ZNF627, ZNF628, ZNF629, ZNF641, ZNF644, ZNF646, ZNF653, ZNF658, ZNF664, ZNF668, ZNF669,
ZNF670, ZNF670-ZNF695, ZNF688, ZNF689, ZNF69, ZNF691, ZNF696, ZNF7, ZNF70, ZNF700, ZNF703, ZNF706, ZNF707, ZNF708, ZNF709, ZNF721, ZNF738, ZNF74, ZNF740, ZNF746, ZNF749, ZNF75D, ZNF76, ZNF761, ZNF764,
ZNF768, ZNF770, ZNF773, ZNF775, ZNF776, ZNF778, ZNF780A, ZNF780B, ZNF781, ZNF786, ZNF787, ZNF790, ZNF791, ZNF799, ZNF8, ZNF821, ZNF830, ZNF837, ZNF84, ZNF841, ZNF843, ZNF844, ZNF845, ZNF846, ZNF862,
ZNF879, ZNFX1, ZNG1A, ZNG1C, ZNG1E, ZNG1F, ZNHIT1, ZNHIT3, ZNHIT6, ZNRF1, ZNRF2, ZNRF3, ZPR1, ZRANB2, ZRANB3, ZSCAN12, ZSCAN21, ZSCAN30, ZSCAN31, ZSCAN32, ZSWIM7, ZSWIM8, ZW10, ZWILCH, ZWINT,
ZXDC, ZZEF1, ZZZ3
